Organism: Mus musculus
Source: miEAA, miRTarBase mature

microRNAs (1):
mmu-miR-15a-5p

microRNA set: Fbxl2
